Organism: Homo sapiens
Source: DisGeNET, all sources
Class: Disease or Syndrome

Score 0.3 or more (7):
MYBPC3, MYH6, MYH7, MYL2, TNNI3, TNNT2, TPM1

Disease: Obstructive asymmetric septal hypertrophy
UMLS: C0597124
